pyridoxine biosynthetic process
Rattus norvegicus, Gene Ontology annotations

The chemical reactions and pathways resulting in the formation of pyridoxine, 2-methyl-3-hydroxy-4,5-bis(hydroxymethyl)pyridine, one of the vitamin B6 compounds.

Identifier: GO:0008615
Synonyms: pyridoxine anabolism; pyridoxine biosynthesis; pyridoxine formation; pyridoxine synthesis
Parent terms: is a pyridoxine metabolic process; is a vitamin B6 biosynthetic process
Aspect: biological process
Evidence codes: IEA electronic annotation

Genes annotated directly (1):
- Pnpo (pyridoxamine 5'-phosphate oxidase): involved in, IEA
